GO term: positive regulation of ARF protein signal transduction
Species: Homo sapiens
Database: Gene Ontology annotations
Description: Any process that activates or increases the frequency, rate or extent of ARF protein signal transduction.
Identifier: GO:0032014
Synonyms: up regulation of ARF protein signal transduction; up-regulation of ARF protein signal transduction; upregulation of ARF protein signal transduction
Parent terms: is a regulation of ARF protein signal transduction; is a positive regulation of small GTPase mediated signal transduction
Regulates: positively regulates ARF protein signal transduction
Aspect: biological process
Evidence codes: IEA electronic annotation; ISS sequence or structural similarity

Genes annotated directly (2):
- MAP4K4 (mitogen-activated protein kinase kinase kinase kinase 4): involved in, ISS (occurs in keratinocyte; has input ARF6) PMID:25490267
- MAPRE2 (microtubule associated protein RP/EB family member 2): involved in, IEA; ISS (occurs in keratinocyte; has input ARF6) PMID:25490267
